# hypotrichosis 7

Organism: Xenopus laevis
Source: Alliance of Genome Resources disease annotations
Evidence codes: IEA electronic annotation

A hypotrichosis that has material basis in a autosomal recessive mutation of the LIPH gene on chromosome 3q27.2.

Associated genes (2):
- lipi.L (lipase, member I L homeolog): implicated via orthology, IEA based on LIPH (Hsa)
- lipi.S (lipase, member I S homeolog): implicated via orthology, IEA based on LIPH (Hsa)

Identifier: DOID:0110704
Synonyms: alopecia universalis congenita, Mari type; Hypotrichosis, Localized, Autosomal Recessive, 2; HYPT7; LAH2; LIPH-RELATED CONDITION; total hypotrichosis, Mari type
Parent terms: is a autosomal recessive disease; is a hypotrichosis; is a alopecia
